Organism: Homo sapiens
Source: Enrichr library Rummagene transcription factors
Set type: gene sets mined from supplementary tables of open-access papers
Resource: https://rummagene.com/

Genes (20):
MLLT3, EGR1, ETS1, EGR2, HOXA11, IRX3, SREBF1, HOXA10, VDR, BRCA1, MAFB, BCL6, ZBTB18, HOXA9, GATA2, ETS2, HOXA13, FUS, ID1, SNAI3

Gene set: PMC2810662-gb-2009-10-11-r121-S6.XLSX-Sheet2-NFATC2 NFATC2
Study: PMC2810662
